Factor: Arid2 (AT-rich interaction domain 2)
Species: Mus musculus
Database: ChIP-Atlas target genes
Method: ChIP-seq peaks within 1 kb of the transcription start site, averaged over public experiments; at most 1,000 genes are listed

Genes ranked by mean peak score (1000):
Banp, Sspn, Cdk12, Denr, Rbm39, Wdr77, Atp5pb, Flad1, Qrich1, Akap11, Zzz3, Gm5165, Ddhd2, Rps19, Supt5, Scamp5, Slc39a3, Ireb2, Ankfy1, Sp2, Sharpin, Maf1, Mapk14, Arf3, Rfx1,
Rab5b, Zcchc14, Psmd5, Pknox1, Yod1, Naa35, Smarca5, Mcts2, Epha7, Mon1b, Oasl1, Styxl1, Mdh2, Nop14, Grk4, Fbh1, Ankrd16, Gdi2, Cenpu, Stxbp4, Cox11, Puf60, Stag3, Gpc2, Rraga,
Ercc6l2, Hspa4, Zfp91, Lpxn, Spsb3, Nubp2, Abhd2, Tom1, Dzip3, Cip2a, Slc25a11, Rnf167, Rc3h2, Eif5, Gm51425, Eif4a3, Pcm1, Golm2, Upf3a, G3bp1, Micu2, Pabpn1, Cand1, Rnpc3, Kazald1,
Zfp33b, Nsun3, Btbd10, Fubp1, Dnajb4, Tmem129, Tacc3, Nudt1, Mms22l, Aip, Myef2, Smim10l1, Rnf4, Rbm26, D1Pas1, Gm10033, Phf12, Zkscan2, Kif2a, Lamp1, Erdr1x, Zbtb2, Naa38, Cyb5d1, Nlk,
Kansl3, Rps7, Trappc2, Ofd1, Gatad2a, Inip, Prdx1, Zbtb40, Cd2bp2, Spdl1, Marchf7, Zfp960, Rab11b, Tubgcp5, Asmt, Josd2, Gm6712, Sec23ip, Tmem134, Smc1b, Slc35b4, Get4, Tcf25, Usp5, Cdca3,
Fam135a, Herc1, Zfp317, Ksr2, Fut10, Wwox, Mob1a, Fbxo48, Zfp97, Dgke, Rps3a1, Nudt13, Thap7, Aktip, Bcas3, Micos10, Ppp4r3b, Srsf4, Gm38396, Dctn2, Fyco1, Ube2d3, Tcf3, Uhrf2, Ap2m1,
Sesn1, Pprc1, Zfp386, Prdm15, Tmem115, Mmachc, Ccdc163, Phf5a, Aco2, Xrra1, Spcs2, Hbp1, Tpr, Odr4, Ggnbp2, Abi1, Map3k7, Cul5, Ptprf, Tmem43, Chchd4, Tmtc3, Ints10, Cep290, Phb1,
Tom1l2, Drc3, Zfp219, Gtpbp2, Bod1, Nudcd1, Eny2, Clpb, Srsf10, Pafah2, Ifrd2, Cul3, Ncoa4, Unk, Prpf4, Cdc26, Kmt5c, Lsm14a, Usp47, Zscan22, Dffa, Slc25a25, Asxl1, Rab5c, Ttc32,
Zfp143, Zfp566, Chchd3, Vdac3, Eps15, Mre11a, Ankrd49, 4833439L19Rik, Sugp1, Mau2, Fzd6, Pnpla6, Cdc5l, Smug1, Ttc14, Atf7, Nptn, Glce, Ric8b, Cic, Slc25a4, Wnk1, Bola1, Rpl26, Mars1,
Tmem209, Ssmem1, Vcpip1, Tsnaxip1, Ranbp10, 9430015G10Rik, Tcerg1, Arl2bp, Pibf1, Dis3, Dbr1, Mysm1, Zfp512b, Ankhd1, Zdhhc14, Vps4b, Cwc22, Prcc, Dync1i2, Sf3b2, Gpr108, Tmco1, Stt3a, Tyw2, Fem1a,
Edrf1, Rps21, Zfp189, Mrpl50, Iftap, Fadd, Lrif1, Evi5l, Timm13, Crebl2, Ccdc90b, Cox7c, Fbxo15, Nucleolin, Ddx20, Calcoco1, Chmp5, Bag1, Ap2s1, Invs, Erp44, Myh10, Luc7l2, Psmb2, Cenpt,
Tubd1, Rps6kb1, Elmo2, Fam185a, Ccdc146, Desi2, Rfesd, Hsbp1, Yipf2, Timm29, Ints9, Hmbox1, Lrch4, Timm21, Atp5f1b, Atf2, Zfp286, B230219D22Rik, Zfyve1, Frmd5, Cnot1, Coq9, Ciapin1, Krr1, Tspyl1,
Mrpl24, Prdm9, Usp48, Ddx23, Rnf5, Rps26, Brf1, Mbtps1, Sirt2, Nfkbib, Ppp2r5a, Smarcd2, Ogfod1, Nudt21, Hnrnpl, Gtf2h4, Nfe2l1, Vipas39, Ahsa1, Zcchc8, Dnajc27, Pcmtd1, Zranb3, R3hdm1, Ramac,
Rab33b, Rps28, Ndufa7, Snrnp200, 1810024B03Rik, Tmem18, Hells, Psma2, Mrpl32, Ing3, Katnb1, Smarcal1, Nedd8, Gmpr2, Hip1, Bzw1, Ergic2, Abcf2, Vrk1, Slc39a9, Erh, Ssbp1, Ralbp1, Haspin, Matr3,
BC003965, Cc2d1a, Brme1, Mrtfb, Thap1, Abhd8, Septin7, Rpl7a, Nfatc2ip, Med22, Haus6, Ciao3, Pnkd, Aamp, Wdr46, Pfdn6, Mettl16, Aplf, Srp19, Slmap, Rbm15, Etfdh, 4930579G24Rik, Zfp654, Cggbp1,
St3gal2, Rabac1, Kat7, Exo5, Chmp4b, Rrs1, Kin, Atp5f1c, Cdc45, Ssbp4, Wdr27, 1600012H06Rik, Zfp951, Med1, Ahctf1, Mpc2, Dcaf6, Mfsd8, Dhx33, Abhd18, Zfp513, Ppcdc, Ing4, Gpatch3, Nktr,
Btrc, Gspt1, Snx5, Mgme1, Smg5, Gfus, Sdf4, B3galt6, Ndufb5, Mrpl47, Osbp, Nprl2, Cyb561d2, Tas1r1, Nol9, Togaram1, Klhl28, Nicn1, Itgb1bp1, Cpsf3, Ska3, Mrpl57, 1110004F10Rik, M6pr, Gga1,
Jpt2, Exosc4, Drg1, Lcorl, Zfp108, Snx27, Usp53, Gatb, Stx4a, Rpl10a, Pnisr, Pigu, Khsrp, Grb2, Atf6, Rpl27, Tmem94, 4930447C04Rik, Zfp691, Tti2, Cct5, Atpsckmt, Ctdp1, Ndufv1, Adnp,
Tnfaip1, Ift20, Kcnj4, Ttc41, Hsp90b1, Smim11, Ssr2, Calr3, 1700030K09Rik, Ctu1, Zfp384, Tssk6, Ndufa13, Tssc4, Traf2, Ncln, Clp1, Ankzf1, Ncapg, Rab29, Pop7, Vps50, Slx4ip, Mkks, Slc15a4,
Rpl6, Ccp110, Spink10, Fbxo38, Gtse1, Srcap, Gtpbp1, Supt16, Nxt1, Nip7, Cog8, N4bp2l2, Papolb, Sprtn, Fbxo46, Exoc8, Kif2c, Tmem101, Kbtbd7, Sec62, Xab2, Sp1, Pet100, Tmem41b, Fastkd1,
Polr2b, Noa1, Bub3, Skic3, Dcaf15, Arsk, Utp11, Wdr6, Fdps, Ndufs2, Spint2, Hnrnpc, Mrpl19, Gpank1, Csnk2b, Wrnip1, Tasor2, Ppp6c, Ptges3, Maco1, Cep128, Rictor, Pcnt, Igbp1, Mvb12a,
Slc12a2, Zfp933, Rpf1, Hsph1, Tut1, Snw1, Laptm4a, Zfp809, Wbp2, Zswim3, Acot8, Zfp931, Tmbim6, Ppme1, C2cd3, Pcnx3, Map3k11, Pemt, Mrtfa, Crebzf, Tmem127, Ciao1, Ikzf5, Acadsb, Wwp1,
Mrpl34, Rcc1l, Fam76a, Dapk3, Thap11, Bicd2, Sirt4, Mettl17, Ppil3, Nif3l1, Actr3, Qtrt2, Ccdc191, Sf3a2, Serpini1, Plekhj1, Pdcd10, Mrps22, Zfp609, Tmem183a, Eno1, Rmi1, Hnrnpk, Zfp971, Aff4,
Traf7, Fam149b, Ecd, Zfp729a, Acp2, Rangap1, Rimklb, Zfp120, Cdca8, Airim, Txndc9, Eif5b, Rps5, Scnm1, Lysmd1, Cyc1, Kbtbd6, Ttc1, Rpl18a, Tpcn1, Spag16, Drc10, Cradd, Ciao2a, Spc25,
Exoc1, Zfp932, Alyref2, Zfp949, Tmem160, Trmt1l, Swt1, Spata33, Chmp1a, Txnl4b, Dhx38, Scrn3, Cirsr, Adgrl1, Sys1, Rpl12, Lrsam1, Msantd4, Dnm2, Ca11, Nucks1, Tmem116, Erp29, Rpia, Pwwp2a,
Gm14325, Smpd3, Sdccag8, Cep170, Rapgef6, Thyn1, Acad8, Asph, Mrpl21, Ighmbp2, Atp5po, Dars1, Gid8, Dido1, Trub2, Nol11, Galk2, Lrrc51, Daam1, Tial1, Zfp112, Cbr4, Cnot3, Creld2, Alg12,
Eapp, Shld1, Prkcsh, Odad3, Exosc10, Scg3, Snx16, Usp3, Trim59, Sdhaf3, Trappc11, Rwdd4a, Sf3b5, Ttbk2, Pik3r2, Rpgrip1l, Fto, Dph2, Ndufs8, Actr1a, Cpap, Ssr3, Edem3, Stk38l, Nprl3,
Ngdn, Eif2ak3, Dars2, Mak16, Polr1b, Ctnnbl1, Urm1, Cep350, Tmem33, Stn1, Rpp30, Pbld2, Hnrnph3, Wdcp, Wdr24, Xpc, Lsm3, Srprb, Eri3, Vps16, Pced1a, Fam168a, Tjp3, Cd2ap, Foxp2,
Ccnt1, Rpp38, Snx17, Eif2b4, Armc1, Yipf3, Polr1c, Cct8, Eaf2, Nars1, Cant1, Ino80b, Capn15, Cdk5, Plag1, Cep57l1, Os9, Kmt2a, Chuk, Ptgr2, Zfp738, Ppil2, Phf23, Mrpl44, Kctd5,
Map10, Vmp1, Ptrh2, Nf2, Utp3, Dpm2, Ccdc77, Nutf2, Poglut2, Lcmt1, Bivm, Sap18b, Sap18, Mrps31, Nmt1, Hmgn1, Retsat, Elmod3, Ccar2, Fbxo9, Cilk1, Rcan1, Clptm1, Ess2, Sec11c,
Med27, Dmac1, Smndc1, Mex3c, AB010352, Cstf2t, Taok1, Med24, Gpr19, Nup133, 6430548M08Rik, Fmnl3, Rbpj, Zfp668, Zfp646, Micu3, Slc5a6, Atraid, Dcaf1, Rnf10, Ints1, Huwe1, Cops2, Zik1, Rubcn,
Cenpb, Pmf1, Zdhhc16, Thoc1, Exosc1, Zfp420, Kdm4d, Cwc15, Zswim4, Timm10, Me2, Zfp1004, Cdk5rap2, Bcl2l12, Chic2, Mospd3, Rbm34, Zfp622, Csde1, Rps27rt, Rab13, Zfp174, Rab40c, Prpf19, Usp37,
Cnot9, Ubqln4, Lamtor2, Chordc1, Stk25, Bub1b, Crlf3, Rad51, Ndc1, Suclg1, Dad1, Abhd4, Zfp46, Cabin1, Ppp1r12b, Akap1, Ccdc174, Bet1, Eloc, Sel1l, Slc25a19, Arid1a, Mcu, Clpp, Relch,
Pign, Ino80, Trmt10b, Nup62, Il4i1b, Chaf1a, Atf5, Adss, Chchd5, Mff, Tle1, Alg14, Brf2, Tcp1, Ppm1g, Polrmt, Mrpl18, Phlpp1, Rbm48, Pex1, Nfatc3, Eif2s2, Enox2, Leprot, Tepsin,
Ndufaf8, Macrod2, Map3k3, Zfp607b, Nfkbil1, Atp6v1g2, Cfdp1, Ptpn4, Zmat5, Uqcr10, Tmem258, Ggps1, Fen1, Arid4b, Spry1, Mitf, Zfp959, Psph, Cct6a, Riok2, Ndufa3, Nat10, Cetn3, Bms1, Micos13,
Utp23, Hscb, Chek2, Nfyc, Mmaa, Zfp689, Ints13, Fgfr1op2, Dpm3, Wdfy2, Psmc4, Tdp2, Acot13, Ipo8, Lsm4, Nup35, Enkd1, 4933405L10Rik, Pou4f1, Dhx8, Psmd10, Atg4a, Ubr2, Trim45, Vps52,
Rps18, Prrg2, Nosip, Rpl37, Rps3, Mob1b, Exoc4, Max, Sfi1, Dnttip2, Tmx3, Nmd3, Farsa, Strip1, U2af1l4, Psenen, Mcm3, Ndrg3, Kpna2, Smdt1, Itsn1, Cryzl1, Srrt, Plod2, Gps2,
Espl1, Glo1, Shmt2, Ccz1, Jtb, Zc3h10, Usp30, Flywch1, Alkbh3, Luc7l, Pde6d, Cops7b, Kbtbd8, Ccdc62, Snrpc, Psmg3, Lsm8, Dcp1a, Zfp93, Kat6b, Chlsn, Tmem208, Fbxl9, Casz1, Secisbp2l,
Prmt3, Timm10b, Arfip2, Tma16, Gba1, Yif1b, Tmem161a, Lcmt2, Mapda, Zfp968, Zfp967, Zfp966, Ppp1r12a, Tcte3, Dynlt2a2, Dynlt2a3, Rpl29, Zmat2, Poc1a, Usp31, Dcaf7, Acbd5, Sympk, Foxa3, Rab6a,
Rpl23a, Nanp, Ift70b, Ubl7, Zbtb6, Psmb5, Timm17a, Psmd4, Wdpcp, Mdh1, Bend4, Rps6, Etfa, Ube4a, Smc4, Scaf1, Ift80, Dnajc12, 1700008O03Rik, Apba3, Tomm40, Zfp444, Cdk19, Sap30, Smarcad1
